TFEB
Homo sapiens, miEAA, NPInter mature

microRNAs (15):
- hsa-miR-520g-3p
- hsa-miR-133b
- hsa-miR-299-3p
- hsa-miR-212-5p
- hsa-miR-342-3p
- hsa-miR-339-5p
- hsa-miR-1180-3p
- hsa-miR-1914-3p
- hsa-miR-296-3p
- hsa-miR-520h
- hsa-miR-124-3p
- hsa-miR-506-3p
- hsa-miR-338-3p
- hsa-miR-423-3p
- hsa-miR-3190-5p
